Organism: Homo sapiens
Source: Harmonizome dataset Phosphosite Textmining Biological Term Annotations
Set type: biological term
Association: protein-biological term associations by occurrence of biological term in abstracts of publications describing phosphosite on protein
Measurement: association by text-mining

Genes (107):
EGFR, JUNB, CD44, CDK16, EIF4EBP1, MYOD1, ITGB1, ATF2, HSPB1, FSCN1, SMAD2, MYL9, GSK3A, YES1, FOSL2, TP53, ENPP1, TSC2, CEBPB, CREB1, CDK2, SH2B2, PRKCE, RB1, NCF4,
CCND3, TBX21, VASP, SMAD3, CDKN1B, IRS1, CFL1, PRKCD, MYL12B, PRKAA1, AKT1, WWTR1, DLX3, CDC25C, PDZD11, L1CAM, STAT3, PAX3, FOXG1, MAPK14, SYN1, HES1, SOX9, LIPE, CCND1,
PXN, CEBPA, CHEK2, NRIP1, ADCY6, KHSRP, MAPK8, SRC, MYF6, LEPR, ERBB2, NACC1, TFEB, FOXO3, SRPK2, FOXO1, GSK3B, ACIN1, NFE2, AMPH, MTOR, WASF1, ZAP70, NFKBIA, H2AX,
PTK2B, PPP1R12A, ESR1, RPS6, INSR, CDX2, NFE2L1, RPS6KB1, FCRL6, ATM, SMAD1, THOC5, MAPK3, IRF2BP2, CTNNB1, ITGA3, AQP2, HAND1, C5AR1, MAP1LC3A, CDK5, CNP, PRH2, MITF, SMAD5,
MAPK1, MAPT, PTK2, CD33, SMAD9, DAB1, GJA1

Gene list: differentiated
A property of a cell which is no longer pluripotent (Experimental Factor Ontology, EFO_0002954)
